DNAJA2
Homo sapiens, miEAA, miRTarBase mature

microRNAs (15):
hsa-miR-100-3p, hsa-miR-1245b-5p, hsa-miR-1295b-3p, hsa-miR-16-5p, hsa-miR-19b-3p, hsa-miR-26b-5p, hsa-miR-3142, hsa-miR-3945, hsa-miR-4253, hsa-miR-4324, hsa-miR-4426, hsa-miR-4647, hsa-miR-4662b, hsa-miR-615-3p, hsa-miR-6862-5p
